Organism: Homo sapiens
Source: CellMarker 2.0
Tissue: Kidney
Condition: normal

Marker genes (5):
- CD44 (CD44 molecule (IN blood group)): experiment (PMID 31281543)
- ENG (endoglin): experiment (PMID 31281543)
- NT5E (5'-nucleotidase ecto): reported as CD73; experiment (PMID 31281543)
- PTPRC (protein tyrosine phosphatase receptor type C): reported as CD45; experiment (PMID 31281543)
- THY1 (Thy-1 cell surface antigen): reported as CD90; experiment (PMID 31281543)

Cell type: Mesenchymal stromal cell, Kidney
Cell Ontology: CL:2000061
Papers: Impaired Regeneration Potential in Urinary Stem Cells Diagnosed from the Patients with Diabetic Nephropathy. Theranostics 2019 (PMID 31281543)
